NUP93
Homo sapiens, Harmonizome dataset Pathway Commons Protein-Protein Interactions

nucleoporin 93kDa.  (NCBI Entrez Gene Database, 9688)

Link: http://www.ncbi.nlm.nih.gov/gene/9688
Set type: interacting protein
Association: protein-protein associations from low-throughput or high-throughput protein-protein interaction data
Measurement: association by data aggregation

Genes (1566):
AARS1, AASDHPPT, ABCD3, ABCE1, ABCF1, ABCF3, ACADS, ACAT1, ACIN1, ACO2, ACOT8, ACP1, ACSL1, ACSL3, ACSL4, ACSM3, ACTB, ACTC1, ACTG1, ACTL6A, ACTN4, ACTR1A, ACTR2, ACTR3, ADAMTSL4,
ADAR, ADGRF5, ADIPOR1, ADNP, ADRB2, ADRM1, AFAP1, AFDN, AFG2A, AFG3L2, AGGF1, AGK, AGO2, AGPAT5, AGPS, AHCTF1, AHCYL2, AHNAK, AICDA, AIFM1, AIMP2, AIRE, AK2, AKAP11, AKAP8,
AKAP8L, AKR7A2, ALB, ALDH18A1, ALDH3A2, ALDOA, ALG1, ALKBH2, ALPI, ALYREF, ANAPC1, ANAPC2, ANAPC7, ANKHD1, ANKRD17, ANLN, ANP32B, ANXA1, ANXA11, ANXA2, ANXA7, AP1B1, AP1G1, AP2A1, AP2M1,
AP2S1, APMAP, APOE, APRT, ARCN1, ARF5, ARF6, ARFGEF1, ARFGEF2, ARFIP1, ARGLU1, ARHGEF1, ARHGEF2, ARID1A, ARL2, ARL8B, ARMC8, ARPC3, ASPH, ATAD2, ATAD3A, ATAD3B, ATE1, ATG2B, ATG7,
ATP1A1, ATP1B3, ATP2A2, ATP2A3, ATP2B4, ATP5F1A, ATP5F1B, ATP5F1C, ATP5ME, ATP5MF, ATP5MK, ATP5PB, ATP5PO, ATR, ATXN10, ATXN2L, AUP1, AURKB, B3GNT1, BAG2, BAG3, BAZ1A, BAZ1B, BCAP31, BCAS2,
BCLAF1, BDH1, BID, BLVRB, BOLA2, BRD2, BRD4, BRD7, BRD8, BRF2, BSG, BTAF1, BUB1, BUB1B, BUB3, BYSL, BZW1, C11orf58, C1QBP, CACYBP, CAD, CALM1, CALU, CAMK2D, CAND1,
CANX, CAPG, CAPN1, CAPNS1, CAPRIN1, CAPZA1, CAPZB, CARD10, CASP4, CAVIN1, CAVIN3, CBFB, CBL, CBX3, CCAR1, CCDC47, CCDC85C, CCDC9, CCNB1, CCNB2, CCNC, CCT2, CCT3, CCT4, CCT5,
CCT6A, CCT7, CCT8, CD2AP, CDC16, CDC20, CDC23, CDC27, CDC40, CDC42EP1, CDC5L, CDC73, CDIPT, CDK1, CDK19, CDK9, CDKN2AIP, CDYL, CEBPZ, CEP170, CEPT1, CERS1, CFL1, CHCHD3, CHD1L,
CHD4, CHD6, CHD8, CHEK1, CHERP, CHM, CHMP2A, CHMP4B, CIAO1, CIP2A, CIRBP, CKAP4, CKAP5, CLASP1, CLASP2, CLCC1, CLIC1, CLINT1, CLN3, CLN6, CLPB, CLPP, CLPTM1, CLPX, CLTA,
CLTC, CNBP, CNN3, CNOT1, CNOT10, CNOT12, CNOT3, COASY, COMT, COPA, COPB1, COPB2, COPG1, COPG2, COPS5, COPS6, COPS8, CORO1C, COX15, COXFA4, CPSF1, CPSF2, CPSF3, CPSF7, CPT1A,
CRKL, CS, CSE1L, CSNK1A1, CSNK2A1, CSNK2B, CSTF1, CSTF3, CTNNA1, CTNNB1, CTNND1, CTPS1, CTSD, CTSH, CTTN, CUL1, CUL3, CWC15, CYB5R3, CYC1, CYCS, CYP51A1, DARS1, DAZAP1, DBN1,
DCTN2, DDB1, DDOST, DDX1, DDX17, DDX18, DDX19A, DDX19B, DDX20, DDX21, DDX24, DDX27, DDX39A, DDX39B, DDX3X, DDX41, DDX42, DDX47, DDX5, DDX6, DECR1, DEPDC7, DHCR7, DHRS7, DHRS7B,
DHX15, DHX16, DHX30, DHX33, DHX38, DHX9, DIAPH1, DICER1, DIDO1, DKC1, DMAP1, DMWD, DNAJA1, DNAJA2, DNAJA3, DNAJA4, DNAJB1, DNAJB11, DNAJB12, DNAJB2, DNAJB5, DNAJB6, DNAJC7, DNAJC9, DNM1L,
DNM2, DNMT1, DNTTIP2, DOCK5, DOCK8, DPM1, DRG1, DSP, DTYMK, DYNC1H1, DYNC1I2, DYNC1LI1, DYNC1LI2, E2F3, EBNA1BP2, ECPAS, ECSIT, ECT2, EDC4, EED, EEF1A1, EEF1B2, EEF1D, EEF1G, EEF2,
EFTUD2, EGFR, EHD1, EHD4, EHMT1, EIF2B4, EIF2D, EIF2S1, EIF2S3, EIF3A, EIF3B, EIF3C, EIF3D, EIF3E, EIF3G, EIF3H, EIF3I, EIF3K, EIF3L, EIF4A1, EIF4A2, EIF4A3, EIF4E, EIF4G1, EIF4G2,
EIF4H, EIF5B, EIF6, ELAVL1, ELF2, ELOB, ELOC, ELP1, EMD, ENAH, ENOX2, EP400, EPB41L3, EPHX1, EPN1, EPPK1, EPRS1, EPS15, EPS15L1, EPS8L2, ERAL1, ERBIN, ERC1, ERCC1, ERCC6L,
ERLIN1, ERLIN2, ERP44, ESD, ESYT1, ESYT2, ETF1, ETV3, ETV5, ETV6, EVI5, EWSR1, EXOC2, EXOC4, EXOC5, EXOC7, EXOSC10, FAF1, FAF2, FANCD2, FANCI, FAR1, FARSB, FASN, FBL,
FBXO6, FDFT1, FEN1, FERMT1, FERMT3, FHL2, FHOD1, FIP1L1, FKBP4, FKBP8, FLNA, FLNB, FLNC, FLOT1, FN1, FOSL1, FOXK1, FOXK2, FOXP1, FSCN1, FTO, FUBP1, FUBP3, FUS, G3BP1,
GALK1, GANAB, GAPDH, GART, GATAD2A, GCDH, GCFC2, GCK, GCKR, GCN1, GDPD1, GEMIN2, GEMIN4, GEMIN5, GEMIN6, GEMIN7, GFM1, GFM2, GIPC1, GLRX3, GLUD1, GMPS, GNAI3, GNAS, GNB1L,
GNB3, GNPAT, GOLGA2, GOLGA7, GOLGB1, GP1BB, GPAM, GPAT4, GPATCH4, GPD2, GPHN, GPN3, GPS2, GRB2, GRPEL1, GSDME, GSTK1, GSTP1, GTF2B, GTF2I, GTF3C1, GTF3C2, GTF3C3, GTF3C5, GTF3C6,
GTPBP1, GTPBP2, GULP1, GYS1, H1-10, H1-3, H1-4, H2AC6, H2BC13, H2BC17, H2BC7, H3-4, H3C2, H4C6, HACD3, HADHA, HAUS7, HAX1, HBA2, HBE1, HBG1, HBG2, HBS1L, HBZ, HCFC1,
HDAC1, HDAC11, HDAC2, HDAC5, HDAC9, HDLBP, HEATR1, HECTD1, HELLS, HHIP, HIC2, HIGD1A, HIP1, HIP1R, HIRA, HJURP, HK2, HLA-C, HLTF, HM13, HMGA1, HMGB2, HNRNPA0, HNRNPA1, HNRNPA2B1,
HNRNPA3, HNRNPAB, HNRNPC, HNRNPCL1, HNRNPD, HNRNPDL, HNRNPF, HNRNPH1, HNRNPH3, HNRNPK, HNRNPL, HNRNPM, HNRNPR, HNRNPU, HOXB9, HOXC9, HP1BP3, HSD17B10, HSD17B12, HSP90AA1, HSP90AB1, HSP90B1, HSPA12A, HSPA1B, HSPA4,
HSPA4L, HSPA5, HSPA6, HSPA8, HSPA9, HSPB1, HSPBP1, HSPD1, HSPE1, HSPH1, HUWE1, HYOU1, IARS1, IFIH1, IGF2BP1, IGF2BP2, IGF2BP3, IGF2R, IGHG1, IK, IKZF1, ILF2, ILF3, ILK, IMMT,
IMPA1, IMPDH2, INPPL1, INTS1, INTS3, INTS5, INTS6, INTS8, IPO5, IPO7, IPO8, IPO9, IQGAP1, IQGAP2, IRAK1, IRS4, IST1, ITGA4, ITGA5, ITGB1, ITPK1, ITSN2, KANSL1, KAT2A, KDELR2,
KDM1A, KHDRBS1, KHSRP, KIDINS220, KIF11, KIF1B, KIF1C, KIF21A, KIF2C, KIF4A, KLHDC2, KNL1, KPNA1, KPNA2, KPNA3, KPNA4, KPNA5, KPNB1, KRT1, KRT14, KRT16, KRT19, KRT2, KRT6A, KRT8,
KRT9, L3MBTL3, LAGE3, LARP1, LARP7, LARS1, LAS1L, LBR, LDHA, LDHB, LENG9, LETM1, LGALS1, LIMS1, LMAN2, LMBR1, LMNA, LMNB1, LMO7, LONP1, LPCAT1, LRPPRC, LRRC1, LRRC40, LRRC59,
LRWD1, LSM3, LYPLA1, LYPLA2, LYPLAL1, LZTR1, MACF1, MACROD1, MACROH2A1, MAD1L1, MAD2L1, MAGED1, MAGED2, MAGED4, MAGEE2, MAGOH, MAIP1, MAP1B, MAP2K4, MAP2K7, MAP4, MAP7, MAPK1, MAPRE1, MARK2,
MARS1, MAT2A, MATR3, MAX, MBD3, MBNL1, MCCC2, MCM2, MCM4, MCM5, MCM6, MCM7, MDN1, MED12, MED12L, MED13, MED13L, MED14, MED15, MED16, MED17, MED20, MED23, MED24, MED25,
MED26, MED27, MED29, MED4, MED8, MED9, MELK, MEMO1, MEPCE, MGME1, MICOS13, MICU1, MIF, MIOS, MKI67, MLF2, MOGS, MON2, MPP2, MPST, MRE11, MRPL15, MRPL19, MRPL39, MRPL41,
MRPL43, MRPL44, MRPL53, MRPL58, MRPL9, MRPS11, MRPS16, MRPS21, MRPS23, MRPS31, MRTO4, MSH2, MSH6, MTA1, MTA2, MTA3, MTDH, MTHFD1, MTHFD2, MTREX, MTX1, MVP, MYBBP1A, MYC, MYCBP2,
MYH9, MYL6, MYO15B, MYO18A, MYO1B, MYO1C, MYO6, MZT2B, NAA15, NAA38, NABP2, NACA, NACC1, NAPA, NASP, NAT10, NBN, NCAPD2, NCAPG, NCAPH, NCBP1, NCBP2, NCLN, NCOR1, NDC1,
NDC80, NDUFA10, NDUFA2, NDUFA8, NDUFAF3, NDUFS1, NDUFS2, NDUFS3, NEK6, NEK7, NEK9, NELFB, NF1, NFKB2, NIBAN2, NIPBL, NIPSNAP1, NIPSNAP2, NLRX1, NOC2L, NOLC1, NOMO1, NONO, NOP2, NOP56,
NOP58, NOTCH3, NPEPPS, NPLOC4, NPM1, NQO1, NRDC, NRG1, NSD2, NSDHL, NSF, NSUN2, NSUN5, NTPCR, NUCLEOLIN, NUDC, NUDT21, NUF2, NUMA1, NUP107, NUP133, NUP153, NUP155, NUP160, NUP188,
NUP205, NUP210, NUP214, NUP35, NUP42, NUP43, NUP62, NUP85, NUP88, NUP98, NXF1, OBI1, OGT, OPA1, ORC2, ORC3, OSBPL8, OSGEP, OXSR1, P3H1, P4HA2, PABIR2, PABPC1, PABPC4, PAFAH1B3,
PAICS, PAK4, PAN2, PAN3, PARK7, PARP1, PARVA, PARVB, PAXBP1, PCBP1, PCBP2, PCCA, PCCB, PCLO, PCM1, PCMT1, PCNA, PCNT, PDCD10, PDCD11, PDCD2L, PDCD6, PDCD6IP, PDHA1, PDLIM7,
PELO, PES1, PEX5, PFDN2, PFKL, PFKM, PFKP, PFN1, PGAM5, PGAP1, PGRMC1, PGRMC2, PHAX, PHB1, PHB2, PHF5A, PHGDH, PHIP, PHLDA3, PHLDB2, PI4KA, PICALM, PIK3R2, PIKFYVE, PIN1,
PKM, PKN2, PLEC, PLK1, PLRG1, PLS3, PML, PMM1, PMVK, PNKP, PNN, PNP, POLA1, POLA2, POLD1, POLDIP2, POLG, POLR1C, POLR2A, POLR2B, POLR2G, POLR2H, POLR3A, POLR3B, POLR3D,
POLR3E, POLR3H, POM121, PPA1, PPAN, PPFIA1, PPIA, PPID, PPIH, PPIL1, PPM1D, PPM1G, PPP1CA, PPP1CB, PPP1CC, PPP2CA, PPP2R1A, PPP2R2C, PPP2R2D, PPP2R5C, PPP2R5E, PPP6C, PPP6R1, PPP6R3, PPT1,
PRCC, PRDX1, PRDX2, PRDX6, PRIM1, PRIM2, PRKAB1, PRKAR2A, PRKD2, PRKD3, PRKDC, PRMT1, PRMT5, PRP4K, PRPF19, PRPF3, PRPF31, PRPF6, PRPF8, PRRC2C, PSMA1, PSMA4, PSMA7, PSMB1, PSMB2,
PSMB6, PSMC1, PSMC2, PSMC3, PSMC4, PSMC5, PSMC6, PSMD1, PSMD11, PSMD12, PSMD13, PSMD2, PSMD3, PSMD9, PSME3, PSME3IP1, PSTPIP2, PTBP1, PTBP2, PTBP3, PTGES2, PTGES3, PTOV1, PTP4A3, PTPN1,
PTPN11, PTPN23, PUM1, PYCR1, PYCR2, QARS, QKI, QPCTL, RAB10, RAB11A, RAB13, RAB14, RAB1B, RAB2A, RAB35, RAB4A, RAB5B, RAB5C, RAB5IF, RAB6A, RAB7A, RAB8A, RAC1, RAC2, RACGAP1,
RACK1, RAD18, RAD21, RAD23B, RAD50, RAD54L2, RAE1, RAI14, RALY, RAN, RANBP1, RANBP2, RANBP9, RANGAP1, RAP1B, RAP2B, RARS1, RAVER1, RB1, RBBP4, RBBP5, RBBP7, RBM12B-AS1, RBM14, RBM17,
RBM22, RBM28, RBM3, RBM34, RBM39, RBM4, RBM45, RBM7, RBM8A, RBMS2, RBMX, RBPJ, RBSN, RCC1, RCC2, RCN1, RCN2, RCOR1, RCOR2, RDH11, RDH13, RFC1, RFC2, RFC3, RFC4,
RFC5, RFX1, RFX5, RHBDD2, RHOT1, RHOT2, RIF1, RNF130, RNF138, RNF17, RNF2, RNF32-DT, RNH1, RNPS1, ROCK2, RPA1, RPL10, RPL10A, RPL11, RPL12, RPL13, RPL13A, RPL14, RPL15, RPL17,
RPL18, RPL18A, RPL19, RPL21, RPL22, RPL23, RPL23A, RPL24, RPL26, RPL29, RPL3, RPL30, RPL31, RPL32, RPL35, RPL38, RPL4, RPL5, RPL6, RPL7, RPL7A, RPL8, RPLP0, RPLP1, RPN1,
RPN2, RPS11, RPS13, RPS14, RPS15A, RPS16, RPS17, RPS18, RPS19, RPS2, RPS20, RPS21, RPS23, RPS24, RPS26, RPS27, RPS27L, RPS28, RPS3, RPS3A, RPS4X, RPS5, RPS6, RPS6KA4, RPS6KB2,
RPS7, RPS8, RPS9, RPSA, RRBP1, RRP12, RSL1D1, RTCB, RTN4, RUNX1, RUVBL1, RUVBL2, RXRB, RYK, S100A11, S100A7, S100A8, SACM1L, SAP18, SAR1B, SARS1, SART1, SART3, SCAF8, SCAMP3,
SCAP, SCCPDH, SCD, SCFD1, SCO2, SCRIB, SCYL2, SDCBP, SDE2, SDF2L1, SDF4, SDHA, SDHB, SEC13, SEC16A, SEC22B, SEC23A, SEC24C, SEC31A, SEC61A1, SEC61A2, SEC61B, SEH1L, SENP3, SEPTIN7,
SEPTIN9, SERBP1, SERPINH1, SET, SETX, SF1, SF3A1, SF3A2, SF3A3, SF3B1, SF3B2, SF3B3, SFI1, SFMBT1, SFPQ, SFXN4, SH3BP4, SHC1, SHOC2, SHROOM3, SIGMAR1, SIN3A, SIRT7, SLBP, SLC16A1,
SLC16A3, SLC1A5, SLC25A1, SLC25A10, SLC25A11, SLC25A12, SLC25A13, SLC25A19, SLC25A21, SLC25A22, SLC25A3, SLC25A33, SLC25A4, SLC25A42, SLC25A5, SLC25A6, SLC27A4, SLC2A1, SLC39A7, SLC3A2, SLC5A3, SLC7A5, SLIRP, SLX1B, SLX4,
SMARCA1, SMARCA4, SMARCA5, SMARCAD1, SMARCB1, SMARCC1, SMARCC2, SMARCD1, SMARCE1, SMC1A, SMC2, SMC3, SMC4, SMCHD1, SMN2, SMPD4, SMTN, SMU1, SNAPC4, SND1, SNRNP200, SNRNP40, SNRNP70, SNRPA, SNRPA1,
SNRPB, SNRPB2, SNRPD1, SNRPD2, SNRPD3, SNRPE, SNRPF, SNRPG, SNUPN, SNW1, SNX12, SNX2, SNX3, SON, SOX2, SP1, SPAG5, SPEN, SPTAN1, SPTBN1, SPTLC1, SPTLC2, SREK1, SRI, SRM,
SRP14, SRP54, SRP68, SRP72, SRP9, SRPRB, SRRM1, SRRM2, SRSF1, SRSF11, SRSF2, SRSF3, SRSF4, SRSF5, SRSF6, SRSF7, SRSF9, SSBP1, SSR1, SSR3, SSR4, SSRP1, SSUH2, STAB1, STAG1,
STAG2, STAT1, STAT2, STAT3, STAT5B, STIP1, STK24, STMN1, STOM, STON2, STT3A, STT3B, STUB1, SUCLA2, SUGT1, SUMO1, SUMO2, SUMO3, SUN2, SUPT16H, SUZ12, SYK, SYMPK, SYNCRIP, SYNE2,
TAF15, TAF5L, TAGLN2, TANC2, TARDBP, TARS1, TARS2, TBC1D15, TBC1D4, TBCD, TBL1XR1, TCERG1, TCF12, TCF7L2, TCOF1, TCP1, TECR, TELO2, TF, TFAM, TFIP11, TFRC, THAP1, THOC2, THRAP3,
TIAL1, TIMM13, TIMM23, TIMM50, TIMMDC1, TJP1, TJP2, TK1, TKT, TLN1, TLN2, TM9SF4, TMED10, TMED9, TMEM161A, TMEM33, TMOD3, TMPO, TMX1, TNFAIP2, TNPO1, TNXB, TOMM22, TOMM34, TOMM70,
TOP1, TOP2A, TOR1AIP1, TP53, TPR, TPX2, TRAFD1, TRAP1, TRIM21, TRIM23, TRIM28, TRIP13, TRMT1L, TRRAP, TRUB1, TSC22D1, TSG101, TSN, TTC27, TTC9C, TTF2, TTI1, TTLL12, TUBA1A, TUBA1B,
TUBA1C, TUBA4A, TUBB, TUBB2B, TUBB3, TUBB4A, TUBB4B, TUBB6, TUBG1, TUBGCP2, TUBGCP3, TUBGCP4, TUFM, TWF1, TXN, TYMS, U2AF1, U2AF2, U2SURP, UBA5, UBA52, UBAP2L, UBC, UBE2M, UBE2N,
UBE2NL, UBE2O, UBE2S, UBE3C, UBL4A, UBL5, UBN1, UBR4, UBR5, UCHL5, UCK2, UFD1, UMPS, UNC45A, UPF1, UPF2, UPF3B, USO1, USP10, USP24, USP39, USP7, UTP14A, UTP18, UTP4,
UTP6, VAC14, VAMP8, VAPA, VARS1, VASP, VAT1, VBP1, VCAM1, VCL, VCP, VDAC1, VDAC2, VIM, VPS33A, VPS33B, VPS35, VPS36, VPS51, VTA1, WDR18, WDR24, WDR26, WDR33, WDR36,
WDR59, WDR6, WDR74, WDR75, WDR77, WRN, WRNIP1, XAB2, XPO1, XPO5, XPOT, XRCC5, XRCC6, XRN2, YARS1, YBX1, YBX2, YBX3, YEATS4, YES1, YLPM1, YME1L1, YTHDF2, YWHAB, YWHAE,
YWHAG, YWHAQ, YWHAZ, ZBED4, ZBTB7C, ZC3H11A, ZC3HC1, ZFR, ZMYM2, ZNF148, ZNF282, ZNF300, ZNF326, ZNF638, ZNG1B, ZYX
